Phenotype: oxidative stress resistance: increased (1,1'-azobis(N,N-dimethylformamide))
Species: Candida albicans SC5314
Database: Candida Genome Database phenotype annotations
Parent terms: is a oxidative stress resistance: increased

Genes whose perturbation gives this phenotype (1):
- MDR1 (Mdr1p): overexpression, heterozygous diploid, classical genetics PMID:15114480
